Organism: Homo sapiens
Source: Enrichr library Tabula Sapiens
Set type: marker genes of a cell type
Resource: https://tabula-sapiens-portal.ds.czbiohub.org/

Genes (100):
- RPS5 (ribosomal protein S5)
- RPS2 (ribosomal protein S2)
- TACSTD2 (tumor associated calcium signal transducer 2)
- RPS6 (ribosomal protein S6)
- RPL21 (ribosomal protein L21)
- RPL10A (ribosomal protein L10a)
- KRT19 (keratin 19)
- RPS11 (ribosomal protein S11)
- RPS15A (ribosomal protein S15a)
- H3-3B (H3.3 histone B)
- GAPDH (glyceraldehyde-3-phosphate dehydrogenase)
- RPS21 (ribosomal protein S21)
- RPL39 (ribosomal protein L39)
- S100A10 (S100 calcium binding protein A10)
- RPL19 (ribosomal protein L19)
- MT-ND4 (mitochondrially encoded NADH dehydrogenase 4)
- RPL7A (ribosomal protein L7a)
- MT-CYB (mitochondrially encoded cytochrome b)
- RPL28 (ribosomal protein L28)
- TMSB10 (thymosin beta 10)
- KRT5 (keratin 5)
- RPS3 (ribosomal protein S3)
- RPL8 (ribosomal protein L8)
- MT-ATP6 (mitochondrially encoded ATP synthase 6)
- RPLP0 (ribosomal protein lateral stalk subunit P0)
- MT-ND3 (mitochondrially encoded NADH dehydrogenase 3)
- RPS23 (ribosomal protein S23)
- RPL37A (ribosomal protein L37a)
- RPL41 (ribosomal protein L41)
- RPS27A (ribosomal protein S27a)
- EEF1A1 (eukaryotic translation elongation factor 1 alpha 1)
- RPL35A (ribosomal protein L35a)
- CLU (clusterin)
- RPS3A (ribosomal protein S3A)
- RPS7 (ribosomal protein S7)
- PTMA (prothymosin alpha)
- RPS9 (ribosomal protein S9)
- S100A6 (S100 calcium binding protein A6)
- RPL9 (ribosomal protein L9)
- RPS29 (ribosomal protein S29)
- MT1X (metallothionein 1X)
- MT-CO2 (mitochondrially encoded cytochrome c oxidase II)
- S100A9 (S100 calcium binding protein A9)
- RPL18 (ribosomal protein L18)
- RPL14 (ribosomal protein L14)
- TPT1 (tumor protein, translationally-controlled 1)
- RPL27A (ribosomal protein L27a)
- RPL3 (ribosomal protein L3)
- MT-CO3 (mitochondrially encoded cytochrome c oxidase III)
- RPL30 (ribosomal protein L30)
- RPL11 (ribosomal protein L11)
- RPL18A (ribosomal protein L18a)
- B2M (beta-2-microglobulin)
- S100A8 (S100 calcium binding protein A8)
- EIF1 (eukaryotic translation initiation factor 1)
- MT-ND1 (mitochondrially encoded NADH dehydrogenase 1)
- CLDN4 (claudin 4)
- RPS16 (ribosomal protein S16)
- ANXA2 (annexin A2)
- RPL13A (ribosomal protein L13a)
- FGFBP1 (fibroblast growth factor binding protein 1)
- RPS4X (ribosomal protein S4 X-linked)
- ANXA1 (annexin A1)
- PERP (p53 apoptosis effector related to PMP22)
- RPS27 (ribosomal protein S27)
- HSPB1 (heat shock protein family B (small) member 1)
- RPS18 (ribosomal protein S18)
- RPL35 (ribosomal protein L35)
- KRT13 (keratin 13)
- KRT14 (keratin 14)
- FABP5 (fatty acid binding protein 5)
- GSTP1 (glutathione S-transferase pi 1)
- RPL36 (ribosomal protein L36)
- RPL12 (ribosomal protein L12)
- TM4SF1 (transmembrane 4 L six family member 1)
- RPS19 (ribosomal protein S19)
- RPL29 (ribosomal protein L29)
- RPS8 (ribosomal protein S8)
- ZFP36L1 (ZFP36 like 1 zinc finger CCCH-type)
- RPS24 (ribosomal protein S24)
- SLPI (secretory leukocyte peptidase inhibitor)
- RPL34 (ribosomal protein L34)
- RPS15 (ribosomal protein S15)
- RPS13 (ribosomal protein S13)
- FTH1 (ferritin heavy chain 1)
- S100A11 (S100 calcium binding protein A11)
- RPS14 (ribosomal protein S14)
- RPLP1 (ribosomal protein lateral stalk subunit P1)
- S100A4 (S100 calcium binding protein A4)
- AQP3 (aquaporin 3 (Gill blood group))
- RPL32 (ribosomal protein L32)
- RPL37 (ribosomal protein L37)
- FTL (ferritin light chain)
- TMSB4X (thymosin beta 4 X-linked)
- RPL15 (ribosomal protein L15)
- RPS28 (ribosomal protein S28)
- MT-CO1 (mitochondrially encoded cytochrome c oxidase I)
- S100A2 (S100 calcium binding protein A2)
- ACTG1 (actin gamma 1)
- RPLP2 (ribosomal protein lateral stalk subunit P2)

Gene set: Eye-radial Glial Cell
